# NCIH660 PROSTATE

Organism: Homo sapiens
Source: Enrichr library Cancer Cell Line Encyclopedia
Set type: genes highly expressed in a cancer cell line relative to other lines
Resource: https://portals.broadinstitute.org/ccle/home

Genes (193):
ADRA2A, LINC00574, PHYHIPL, ENTPD3, SEZ6, SFRP5, LOC643201, GPC3, XCL1, CCDC85A, SCGB2A1, COLCA1, RIMKLA, ZFP14, BMP8A, LOC728978, STXBP5L, CACNA1E, KCNB2, SFTA3, ST6GAL2, LOC100507372, CELF4, TSPEAR, TTC39B,
U2AF1L4, FAM3B, DRD2, COL21A1, ZNF34, UNC80, SERTM1, CNGB3, ADGRG2, RIMS2, CCDC102B, SMOC1, ZNF554, NRSN1, LOC728052, ARHGAP39, AMER3, MVB12B, SIX3, CNTN4, CRTAC1, SLC35F1, CEACAM5, TCF24, KIF19,
POU3F2, ZBTB7C, RET, SLC34A2, PRLHR, SIAH3, RAI2, NKX2-1, LOC729178, ACTL6B, TMEM254, KIAA0753, EPHB1, LOC100652954, CHD6, PCDH8, BAALC, AK9, NEUROG3, SCGB1D1, ZNF503, SCRIB, CRYBA2, ZNF835, LOC728613,
EYA1, MARCHF11, DNAI2, CCDC7, KANSL1L, SLFNL1, SAXO5, GOLGA7B, CFAP70, FAM227B, ADCY5, LOC100506108, CHST1, SLC25A48, PPP1R14D, NKAIN2, LINC00242, ZNF250, TCERG1L, DLL1, CYP4Z1, LOC440356, IP6K3, PDCD6, C12orf56,
RASAL1, ACADL, GADD45G, LGI2, TMEM61, BEND7, LOC284578, DISP3, CYP4X1, LOC100130502, KRTAP1-3, MAF, RALYL, ANO5, LRATD1, LRRC14, KIF26A, MDH1B, LRFN5, DLK1, HAR1A, SPMAP2, MBIP, FYB2, PCDHA9,
ZMYND10, PPIEL, LOC100506365, ZC3H10, TULP4, LOC100652860, ITIH4, GUCY1B2, CALML3, LOC285878, SORCS2, SDHAF1, IQCN, LOC100506433, ALKBH6, HS3ST5, LGR6, SH3GL2, SCG3, TIGD3, ZNF396, OR7D2, ZNF214, DTNA, HLA-DQB2,
LOC284837, MIR497HG, KCTD19, ZNF620, AMH, EMX1, ZNF16, ZNF568, FBN3, ADGRB3, CERS4, PRMT8, MTMR9LP, SFTPB, CA10, ABLIM2, LOC100499489, STOX1, TDRD1, DCAF12L2, HFM1, PCSK2, APOC1P1, SYT6, SLC60A1,
RPRM, LRRCC1, KCNK9, FLJ21369, FXYD6, ZNF7, ZBTB8B, ETV7, NKX2-1-AS1, ODAD1, PRDM13, INTS4P1, RNF183, OPRK1, MYRIP, CYP2B7P, ASCL1, GNAL
